RAX (retina and anterior neural fold homeobox)
Homo sapiens, ChEA3 tissue library, brain

Content: genes co-expressed with the factor in samples of this tissue

Co-expressed genes (300):
PAMR1, IRS4, FEZF1, GPC3, ACTN3, NR6A1, ARID3C, EFNA5, SKIDA1, RPS16P9, SALL4, CAPN6, GREB1L, FZD5, SHISA2, SFRP1, LMAN1, LIN28A, SLC7A8, ZNF736P11Y, CNN2P4, EIF4EP2, RP6-24A23.6, DEPDC1, SALL2,
RP11-164C12.1, PRTG, RGPD1, TAS2R20, HNRNPA1, MFAP2, OTX2, SNRPFP1, UGT3A2, CCNG1, CNN2, MCRIP2P1, SFRP2, NOS2, TULP1, LIM2, LRP2, FRZB, SBNO1, PARD6B, GAPDHP76, RP11-120I21.3, TMEM88, SIX3, USP44,
SLC5A4, TMEM74, AASS, ENO1, OR52E7P, SINHCAF, FBN3, MTCO1P14, ENO3, HS3ST3B1, CRIP3, RPL3P2, CLEC19A, IGF2BP3, RP11-217O12.1, RP6-191P20.3, LTA4H, AC009133.22, CXADR, AC007386.3, ACTG1P11, ACTG1P2, NONO, HPSE2, RP11-599J14.2,
NAALAD2, FIGN, BRD3, ZNG1A, SERINC5, RPL3, DMKN, TOM1L1, TMEM41B, RPS3A, CLCP1, PGM5, VSX2, DIRC3, PDCD4, SBK2, SLC2A12, CHP1, KRT19P1, CCKBR, ARHGEF10, FOXA3, MSANTD2P1, ARL4C, OGT,
RP11-72H11.1, RBBP4P1, RP11-371A22.1, FBN2, PMEL, DEFB104B, PTGIS, PAN3, BST2, ZIC2, CCNHP1, CTSLP1, MDK, DEFB104A, TRA2A, MYO3B, ATIC, TRIM71, EIF4E, EIF2S3, RPL15, G3BP1, MUM1, BAG4, HSPE1P3,
YWHAE, EGLN3, C5orf22, CTB-162E12.1, ARL5AP2, PLK1, HEPH, CPSF1P1, RP11-100G15.7, SP8, FBXL14, RGPD2, WNT5B, UBE3D, SEMA3A, ARID3B, CEMIP2, SLC35D4, GJA1, NRIP3, LDHAP7, COL2A1, PSAT1P1, CBX5, RP11-548K12.4,
ADAM10, DRD4, SLC16A5, SLC25A5P1, DLK1, GUSBP3, ATP5MC2, NEK2P4, MEST, LARP7, LAPTM4A, STRN3, IPO5, FAM234B, TMEM209, ZNF521, SDK2, FBP2, TJP3, FANCD2, EEF1GP1, ATP6V1B1, CDC20, EML4, EPHA4,
RPS11, RP11-85G20.2, GJA10, CCT4, RP11-232L2.1, HMGA1, LAMA1, ACTG1P20, CENPVL3, NUP43, KIAA1217, RPL7AP57, CDC23, EEF1A1P21, NIPSNAP1, DDB2, RP11-344E13.1, TNNT1, LIN28B, EIF3LP1, THADA, GGA2, TXLNGY, CPAMD8, NR2C1,
GALP, SYCP2L, REST, DTX2P1, IFNLR1, RPS2P5, PSPHP1, SIX6, DERA, STK26, SET, ARID2, RPS3, PIAS1, RP11-137J7.3, EIF3E, SAR1A, RPL31P41, BCAT1, AMT, H1-0, ARMH1, SLX4IP, WDFY1, ZFHX4,
RP11-403B2.10, TLE3, NCAPG, UGT3A1, LHX2, LSR, MTF2, XKR5, MFAP1, EEF1A1P29, RP11-974F13.5, AC004019.10, LFNG, PGGHG, VWDE, NEIL3, CHTF18, TTK, OR7E12P, TIAL1, CCNG2, LSM12, GSTP1, KDM2B, HSP90AB1,
GAPDH, SBK3, MBTD1, AC019084.7, RPA1, CKS2, CROCC, PTPN13, DOC2GP, RNF26, CTD-2063L20.1, CCDC169-SOHLH2, PTBP2, EEF1A1P42, RP11-572P18.1, RO60, SSBP2, SEMA3F, RP11-384K6.6, PTGR1, CPNE1, LHFPL7, TSSC2, RPS26P11, ZGRF1,
CTC-260E6.2, MMS22L, DMRTA1, PGAM1, GSTM3P1, DLGAP5, SEPHS1P6, C18orf54, BCL9, OXER1, OTUD3, LRRC19, RPS3AP39, HOMER2, RP11-927P21.5, ERV3-1, LGR4, THRAP3, NPM1, ITGB3BP, ECT2, RBM45, UBQLNL, ARHGEF39, NUP210
